PD217633
Homo sapiens, Probes & Drugs

Targets (5):
- CA1 (carbonic anhydrase 1): biochemical pActivity 5.83
- CA12 (carbonic anhydrase 12): biochemical pActivity 8.41
- CA9 (carbonic anhydrase 9): biochemical pActivity 6.72
- KLF5 (KLF transcription factor 5): cellular pActivity 5.77
- PAX8 (paired box 8): cellular pActivity 5.53
